Notch signaling pathway
Mus musculus, PANTHER Pathway, Enrichment Map gene sets

Identifier: P00045
Note: members projected from human orthologs

Genes (15):
Cirsr, Dlk1, Dll3, Dll4, Jag1, Jag2, Maml1, Ncor2, Notch1, Notch2, Notch3, Notch4, Numb, Rbpj, Rbpjl
